cardiac muscle cell fate commitment
Homo sapiens, miEAA, miRPathDB GO Biological process mature

microRNAs (2):
- hsa-miR-9-5p
- hsa-miR-15a-5p
